Gene set: BL1827 (RCN1)
Species: Homo sapiens
Database: Harmonizome dataset NURSA Protein Complexes
Set type: protein complex
Association: protein-protein complex associations by identification of protein in complex recovered using IP-MS
Measurement: protein complex by immuno-precipitation followed by mass spectrometry

Genes (102):
- ACTG1 (actin gamma 1)
- ACTG2 (actin gamma 2, smooth muscle)
- AHNAK (AHNAK nucleoprotein)
- ALDOA (aldolase, fructose-bisphosphate A)
- AMPD3 (adenosine monophosphate deaminase 3)
- ANXA2 (annexin A2)
- ARHGEF7 (Rho guanine nucleotide exchange factor 7)
- ARMC7 (armadillo repeat containing 7)
- ASNS (asparagine synthetase (glutamine-hydrolyzing))
- BCR (BCR activator of RhoGEF and GTPase)
- C4B (complement C4B (Chido/Rodgers blood group))
- CAPN1 (calpain 1)
- CCT3 (chaperonin containing TCP1 subunit 3)
- CCT4 (chaperonin containing TCP1 subunit 4)
- CCT7 (chaperonin containing TCP1 subunit 7)
- CDSN (corneodesmosin)
- CNOT1 (CCR4-NOT transcription complex subunit 1)
- CRBN (cereblon)
- CSF1R (colony stimulating factor 1 receptor)
- DARS1 (aspartyl-tRNA synthetase 1)
- DCTN1 (dynactin subunit 1)
- DIAPH3 (diaphanous related formin 3)
- DNM2 (dynamin 2)
- DSG1 (desmoglein 1)
- EEF1A1 (eukaryotic translation elongation factor 1 alpha 1)
- EEF1A2 (eukaryotic translation elongation factor 1 alpha 2)
- EIF3B (eukaryotic translation initiation factor 3 subunit B)
- EIF4H (eukaryotic translation initiation factor 4H)
- ENO1 (enolase 1)
- EPRS1 (glutamyl-prolyl-tRNA synthetase 1)
- EZR (ezrin)
- FN1 (fibronectin 1)
- GANAB (glucosidase II alpha subunit)
- GAPDH (glyceraldehyde-3-phosphate dehydrogenase)
- GIT1 (GIT ArfGAP 1)
- GPI (glucose-6-phosphate isomerase)
- GSDMB (gasdermin B)
- HDLBP (high density lipoprotein binding protein)
- HK3 (hexokinase 3)
- HNRNPU (heterogeneous nuclear ribonucleoprotein U)
- HSP90AA1 (heat shock protein 90 alpha family class A member 1)
- HSP90AB1 (heat shock protein 90 alpha family class B member 1)
- HSP90B1 (heat shock protein 90 beta family member 1)
- HSPA1B (heat shock protein family A (Hsp70) member 1B)
- HSPA2 (heat shock protein family A (Hsp70) member 2)
- HSPA4L (heat shock protein family A (Hsp70) member 4 like)
- HSPA5 (heat shock protein family A (Hsp70) member 5)
- HSPA6 (heat shock protein family A (Hsp70) member 6)
- HSPA8 (heat shock protein family A (Hsp70) member 8)
- HSPB1 (heat shock protein family B (small) member 1)
- IQGAP1 (IQ motif containing GTPase activating protein 1)
- JMJD1C (jumonji domain containing 1C)
- JUP (junction plakoglobin)
- KARS1 (lysyl-tRNA synthetase 1)
- KIF11 (kinesin family member 11)
- KIF20A (kinesin family member 20A)
- KNSTRN (kinetochore localized astrin (SPAG5) binding protein)
- LARS1 (leucyl-tRNA synthetase 1)
- LDHA (lactate dehydrogenase A)
- LOC100130507
- LUZP1 (leucine zipper protein 1)
- LYZ (lysozyme)
- NAP1L4 (nucleosome assembly protein 1 like 4)
- NDRG1 (N-myc downstream regulated 1)
- NFATC1 (nuclear factor of activated T cells 1)
- NR3C1 (nuclear receptor subfamily 3 group C member 1)
- NSUN2 (NOP2/Sun RNA methyltransferase 2)
- NUCLEOLIN (nucleolin multifunctional protein)
- OVCA2 (OVCA2 serine hydrolase domain containing)
- PCBP1 (poly(rC) binding protein 1)
- PDIA4 (protein disulfide isomerase family A member 4)
- PDXDC1 (pyridoxal dependent decarboxylase domain containing 1)
- PKM (pyruvate kinase M1/2)
- PLA2G4A (phospholipase A2 group IVA)
- PLOD3 (procollagen-lysine,2-oxoglutarate 5-dioxygenase 3)
- PUM1 (pumilio RNA binding family member 1)
- RARS1 (arginyl-tRNA synthetase 1)
- RIF1 (replication timing regulatory factor 1)
- RYR1 (ryanodine receptor 1)
- S100A7 (S100 calcium binding protein A7)
- SLC46A3 (solute carrier family 46 member 3)
- SPAG5 (sperm associated antigen 5)
- STIP1 (stress induced phosphoprotein 1)
- SYNCRIP (synaptotagmin binding cytoplasmic RNA interacting protein)
- TCP1 (t-complex 1)
- TKT (transketolase)
- TRIM21 (tripartite motif containing 21)
- TRIP13 (thyroid hormone receptor interactor 13)
- TUBA1C (tubulin alpha 1c)
- TUBA3E (tubulin alpha 3e)
- TUBB (tubulin beta class I)
- TUBB2A (tubulin beta 2A class IIa)
- TUBB4B (tubulin beta 4B class IVb)
- TUBB6 (tubulin beta 6 class V)
- TUBB7P (tubulin beta 7 pseudogene)
- UFD1 (ubiquitin recognition factor in ER associated degradation 1)
- USO1 (USO1 vesicle transport factor)
- VCL (vinculin)
- VRK1 (VRK serine/threonine kinase 1)
- XPO4 (exportin 4)
- XRCC6 (X-ray repair cross complementing 6)
- YEATS4 (YEATS domain containing 4)
